Set: PMC8805254-12916 2022 2245 MOESM2 ESM.docx-0-ACVR2A ACVR2A
Species: Homo sapiens
Database: Enrichr library Rummagene kinases
Study: PMC8805254
Set type: gene sets mined from supplementary tables of open-access papers
Resource: https://rummagene.com/

Genes (14):
AKT1 AKT2 ALK APC AR ARAF ARID1A ARID2 ATM ATR AXIN1 BARD1 BCL2L11 BIRC5
